ATP6V1D (Homo sapiens): relations recorded in MSigDB transcription factor motif sets

ATP6V1D has its expression controlled by ELK1; GABPA; GABPB1; GABPB2; NRF1; REPIN1; SREBF1; TFAP2A; TFAP2C.